Gene list: regionalization
Species: Danio rerio
Database: FishEnrichr library Phenotype GeneRIF Predicted zscore
Set type: genes predicted for the term from their co-expression with genes already linked to it

Genes (110):
actl6a, ajuba, akap12b, apela, arf1, arf5, asb11, aurka, bmp2b, bms1, brd2a, ccnd1, cdc25b, cdc6, cdk2, cdt1, cdx4, cfdp1, chd7, cnot8, ctcf, cxcr4a, cyp26a1, ddx27, ddx39ab,
dhx16, dkc1, dpy30, dtl, dvl2, elavl1a, esco2, etv4, etv5b, eve1, ezh2, fbl, foxi1, fzd7b, gar1, gbx1, gdf3, gpc4, gsc, gspt1l, hcfc1a, hdac1, her1, her5, her7,
hes6, hspb1, id1, kri1, leo1, lft1, mapk14a, med27, metap2b, mych, nanog, ncapd2, ncaph, nipblb, nog1, nop10, nucleolin, pbx4, pcdh18b, pnn, porcnl, prim1, rac1a, racgap1, rarab,
rbmx, ror2, ruvbl1, ruvbl2, ryk, sae1, sall4, selenoh, sfrp1a, slc43a1a, smad5, smarca4a, smo, snai1a, snu13b, snw1, sox11a, sox11b, sox3, sp1, ssrp1a, stm, tbx16, tbxta, tdgf1,
tp53, ttk, uhrf1, vangl2, vgll4l, vox, vrtn, wdr43, wnt11, ybx1
